abolished DNA-7-methylguanine glycosylase activity
Schizosaccharomyces pombe, PomBase single-locus phenotype annotations

A molecular function phenotype in which DNA-7-methylguanine glycosylase activity is absent.

Identifier: FYPO:0000699
Synonyms: DNA-7-methylguanine glycosylase activity abolished
Parent terms: is a abolished catalytic activity; is a abnormal DNA-7-methylguanine glycosylase activity

Genes whose perturbation gives this phenotype (1):
- mag1 (DNA-3-methyladenine glycosylase Mag1): mag1-Q62A,L63A (amino_acid_mutation, Not assayed or wild type, Enzyme assay data) PMID:21960007
